Gene list: STAG2
Species: Homo sapiens
Database: Harmonizome dataset Pathway Commons Protein-Protein Interactions
Description: stromal antigen 2. The protein encoded by this gene is a subunit of the cohesin complex, which regulates the separation of sister chromatids during cell division. Targeted inactivation of this gene results in chromatid cohesion defects and aneuploidy, suggesting that genetic disruption of cohesin is a cause of aneuploidy in human cancer. Alternatively spliced transcript variants encoding different isoforms have been found for this gene. [provided by RefSeq, Sep 2013] (NCBI Entrez Gene Database, 10735)
Link: http://www.ncbi.nlm.nih.gov/gene/10735
Set type: interacting protein
Association: protein-protein associations from low-throughput or high-throughput protein-protein interaction data
Measurement: association by data aggregation

Genes (611):
NFKB2, TRIM28, SNRPA, SRSF1, RPS6KB2, RANGAP1, DSN1, ANXA11, YLPM1, HSP90AB1, UBE2S, CCNB1, GNAS, NF1, NPM1, KPNB1, DDB1, NUMA1, NSF, ARHGEF2, RPS13, PSTPIP2, PPP2R5E, TARDBP, MAP2K4,
GPS2, ESPL1, HNRNPH1, INTS3, GMPS, LAS1L, TUBGCP4, DOCK8, ZSCAN2, MIS12, PUM1, THAP1, KHDRBS1, RIF1, EIF3G, SNRPA1, TPR, RBM17, DIAPH1, PPP2R5D, PCBP2, PRPF19, GATAD2A, CENPP, GTF3C5,
UBA5, UBE2M, MYC, TRMT1L, SENP3, PPP2R5A, STAG1, SFI1, IPO5, CDC5L, CDC27, RBBP5, RTCB, BCAS2, EXOC5, LMO7, SMARCE1, SRRM1, ADD3, SF3B3, CLINT1, CCT5, TUBB, SMC3, POLR1C,
SGO2, MACF1, MAPRE1, SMARCC1, RALY, TUBB4B, FASN, SREK1, DDX6, SEC23A, UBN1, FANCD2, PARVA, PRKDC, PSMD11, PARP1, CDK9, EWSR1, ERCC6L, KIF2C, PPP1CA, ILF2, RACGAP1, PLEC, ELF2,
RBM4, SPC25, MYO15B, PKN2, RPL24, SMARCA5, AURKB, TAF15, TRUB1, VCP, DDX39A, MVP, SGO1, CNOT3, HIRA, PFKP, ECT2, SPC24, ESCO2, CNOT1, CLU, USP39, LCN1, PRPF8, TIAL1,
WDR18, ERAL1, KNL1, BID, PRP4K, SNRNP200, ARCN1, TAOK1, HIC2, MYH9, NSMCE2, ARID1A, HSPA8, WDR33, IPO7, COPS5, SAXO6, PAK4, SRP68, PTBP1, SMARCD1, RUVBL2, CCT2, LRRC40, RNF130,
MED12, ZWILCH, BZW1, NELFB, ANLN, TRIM21, POLR3E, ELAVL1, KIF11, SPECC1, TPM4, MELK, HNRNPM, TPX2, TBL1XR1, CENPE, PPP2CB, RBM7, EIF3I, TMOD3, RPL31, INTS6, LRWD1, PSMC2, PICALM,
RCOR1, RPL13, GTF2I, HNRNPC, GULP1, HNRNPF, NUP98, CPSF3, PELO, SNRNP70, PARVB, HNRNPK, NUF2, EPPK1, DDX39B, XRN2, SMARCAD1, ELP1, RBM45, EXOC2, MAD1L1, SEC13, SEH1L, CPNE3, KDM1A,
CAPZA1, SUMO2, SRP54, DNM1L, BRD2, KIF4A, DTYMK, EIF5B, TWF1, KIF18A, COPA, MED16, CDC20, HLTF, EXOC7, ROCK2, SMC4, SMARCB1, CENPN, PTBP3, MYBBP1A, ATR, RPL22, DDX41, VPS33A,
ZWINT, MED4, LMNA, CPSF2, BRD4, B9D2, ACTR2, SPEN, SNW1, LIMS1, CDCA5, FUS, VPS33B, GTPBP1, SKA2, EIF4A3, HDLBP, UPF1, YWHAE, PPP2R5B, INTS1, DIDO1, NSL1, IQGAP1, BRD7,
EDC4, SRRM2, HSPA12A, COPG1, THRAP3, AP1B1, RBMX, CPSF7, NONO, SIN3A, MPP2, KIF2B, COPB1, UBD, ITPK1, SMC1A, GEMIN4, ZW10, EHMT1, UNC45A, HDAC8, TUBGCP3, SEC16A, SRSF4, ORC3,
TNPO1, NIPBL, CENPO, DDX19B, HSPB1, ORC2, ANAPC7, SMC2, SNAPC4, PAFAH1B1, EIF2D, COPG2, TMPO, PSMC3, XPO1, SF3A3, BUB1B, UBE2N, CCT7, LENG9, SNX12, DDX19A, CENPK, ACTL6A, BIRC5,
RFC3, GSDME, CENPH, CTNND1, CCT6A, BAZ1A, NBN, CENPM, LCN1P1, CDC73, PTBP2, DYNC1LI2, RPS6KA4, PDLIM7, HMGA1, EPB41L3, SUMO1, EIF4A1, CLIP1, PSMD3, FEN1, U2SURP, NUDC, POLR3D, ENAH,
MISP, DYNC1LI1, VPS51, KANSL1, NRG1, CCT3, CHERP, SMARCC2, CCT4, RFX5, PSMD1, ESCO1, GEMIN6, SCAF8, NUP155, TRIP13, CWC15, GOLGB1, TCP1, EPS8L2, CENPQ, PSMC1, CHEK1, EIF2S3, NUP43,
ANAPC2, RUVBL1, CROCC, CENPA, PMF1, AHNAK, NUP85, MME, AHCTF1, ITGB3BP, PCBP1, PPP2R1A, MATR3, UCHL5, MSH2, CENPL, NUP133, CSTF3, BRD8, SVIL, SMCHD1, AFG2A, CDKN2AIP, SSU72, RFC5,
EHD4, DMAP1, SETX, SMN2, PSMC4, CHD1L, ZBTB7C, USO1, ERCC1, ABCF1, HDAC1, ETF1, RPLP0, CCNB2, ADNP, PSMC6, SNRPD1, TRRAP, SEPTIN9, DSP, PLK1, INCENP, NUP93, DEPDC7, NAT10,
WAPL, RNF32-DT, FANCI, BTAF1, KNTC1, SPTBN1, AKAP8, DDX5, NDEL1, MAD2L1, NUP160, SNRPE, CLASP1, CNOT10, MDN1, PCNT, NDE1, SIRT7, USP24, PRPF6, DDX3X, SNU13, PPM1D, GAPDH, SNRPD3,
HSPD1, CHCHD3, SUGT1, ABCF3, KIF2A, HNRNPA2B1, SHROOM3, PDS5A, U2AF1, PDS5B, PPFIA1, FERMT1, PRPF3, RAD18, ITGB1BP2, LRRC1, HDAC2, RBM39, MED12L, SRP72, SPTAN1, FAF1, UBC, ETV6, PPP2R1B,
TUBGCP2, CTNNA1, HSPA5, TANC2, PPP1R12A, RBBP4, HIP1R, SART1, BCLAF1, NDC80, ZC3HC1, SNRNP40, CCT8, SYMPK, RXRB, RAVER1, SFPQ, TAF5L, NACC1, OXSR1, HSP90B1, SRSF7, EIF4A2, INTS8, TNFAIP2,
ANXA7, DNM2, TLN1, USP10, PSMD2, TUBA4A, MRE11, PPP2CA, STAB1, MSH6, ANAPC1, COPB2, DNAJA1, RAD21, CDC16, HSPA6, HBS1L, DDX42, VIM, RBM14, CENPI, EIF3B, MAP7, RFC4, MTREX,
EIF2B4, CUL1, SPDL1, HELLS, RCC2, DDX17, ARFIP1, CENPF, PPP1CC, NIBAN2, BUB1, EXOC4, EXOSC10, ZNF638, CHD8, SF3B1, TUBA1C, ACTB, PPP2R5C, CSE1L, STAT3, EFTUD2, SSUH2, SCYL2, ARGLU1,
RPS27, NSUN5, HSP90AA1, RFC2, PFKM, CLASP2, EEF1A1, CARD10, DCTN2, CNOT12, RANBP2, RAD50, SF3A1, XPO5, CENPS, CDCA8, EHD1, PSMC5, TLN2, KIF21A, SCRIB, EIF4G2, MTA2, MARK2, PRCC,
DOCK5, MTA3, YEATS4, FHOD1, SF3A2, IPO9, NUP107, SNX2, RBBP7, ACTR1A, GCN1, DRG1, ALDH3A2, PLRG1, SHC1, RNF17, HUWE1, HAUS7, CDK1, NCAPD2, ARHGEF1, POLD1, MAP2K7, CAPG, HNRNPU,
NCAPH, MAGEE2, PHGDH, UBL4A, PSMD12, TUBG1, WFDC5, NCOR1, GNB3, GTF3C2, U2AF2, UPF2, SF3B2, STK24, UMPS, KPNA2, TSG101, CKAP5, DDX47, SEC24C, DYNC1H1, TPM3, NUP37, SUPT16H, BUB3,
PNN, VPS36, SKA1, PSMD13, NUDT21, RFX1, CDC23, TRAP1, WRNIP1, BRCA1, CENPT
